GO term: single-species biofilm formation on inanimate substrate
Species: Candida albicans SC5314
Database: Gene Ontology annotations
Description: A process in which microorganisms of the same species attach to and grow on an inanimate surface such as a rock or pipe, and produce extracellular polymers that facilitate attachment and matrix formation, resulting in an alteration in the phenotype of the organisms with respect to growth rate and gene transcription.
Identifier: GO:0044011
Parent terms: is a single-species submerged biofilm formation
Aspect: biological process
Evidence codes: IBA biological aspect of ancestor; IGI genetic interaction; IMP mutant phenotype

Genes annotated directly (120):
- PMT6 (dolichyl-phosphate-mannose-protein mannosyltransferase): acts upstream of or within, IMP PMID:17005840
- ZCF31 (Zcf31p): acts upstream of or within, IMP PMID:22359502
- CZF1 (Zn(II)2Cys6 transcription factor CZRF1): acts upstream of or within, IMP PMID:22359502
- ARG81 (Arg81p): acts upstream of or within, IMP PMID:22359502
- GUP1 (O-acyltransferase): acts upstream of or within, IMP PMID:20843317
- HWP1 (adhesin factor HWP1): acts upstream of or within, IGI with CGD:CAL0001773 PMID:16839200; IGI with CGD:CAL0000200050 PMID:36923588
- MKC1 (mitogen-activated serine/threonine-protein kinase): acts upstream of or within, IMP PMID:15800048
- BGL2 (glucan 1,3-beta-glucosidase): acts upstream of or within, IMP PMID:22876186
- CST5 (Cst5p): acts upstream of or within, IMP PMID:21221248
- CAALFM_C306700CA (uncharacterized protein): acts upstream of or within, IMP PMID:21414038
- CAALFM_C207290WA (deoxyhypusine monooxygenase): acts upstream of or within, IMP PMID:21414038
- GCN4 (amino acid starvation-responsive transcription factor): acts upstream of or within, IMP PMID:15075282
- PGA10 (Pga10p): acts upstream of or within, IMP PMID:17042757; IMP PMID:19798425; IMP PMID:23563485
- KIC1 (putative serine/threonine protein kinase): acts upstream of or within, IMP PMID:22589718
- CSA1 (Csa1p): acts upstream of or within, IMP PMID:17042757; IMP PMID:23563485
- YAK1 (serine/threonine protein kinase): acts upstream of or within, IMP PMID:18321992
- TRY6 (Try6p): acts upstream of or within, IMP PMID:22359502
- DAL81 (Dal81p): acts upstream of or within, IMP PMID:22359502
- YWP1 (Ywp1p): acts upstream of or within, IGI with CGD:CAL0000200050 PMID:36923588
- MED20 (Med20p): acts upstream of or within, IMP PMID:22496666
- ADH5 (Adh5p): acts upstream of or within, IMP PMID:19529758
- TAF14 (TATA-binding protein-associated factor): acts upstream of or within, IMP PMID:22359502
- TRY3 (Try3p): acts upstream of or within, IMP PMID:22359502
- MET4 (Met4p): acts upstream of or within, IMP PMID:22359502
- SMI1 (Smi1p): acts upstream of or within, IMP PMID:21666076
- SUN41 (putative glucosidase): acts upstream of or within, IMP PMID:17873081; IMP PMID:21820070; IMP PMID:17905924
- CYR1 (adenylate cyclase): acts upstream of or within, IMP PMID:21829325
- STE2 (alpha-factor pheromone receptor): acts upstream of or within, IMP PMID:19170873; IMP PMID:21498642
- CAS4 (Cas4p): acts upstream of or within, IMP PMID:22589718
- FCR3 (Fcr3p): acts upstream of or within, IMP PMID:22359502
- CAS5 (Cas5p): acts upstream of or within, IMP PMID:22359502
- SOH1 (Soh1p): acts upstream of or within, IMP PMID:22496666
- MOB2 (Mob2p): acts upstream of or within, IMP PMID:22589718
- MRR2 (Mrr2p): acts upstream of or within, IMP PMID:22359502
- PMT2 (dolichyl-phosphate-mannose-protein mannosyltransferase): acts upstream of or within, IMP PMID:17005840
- DSE1 (Dse1p): acts upstream of or within, IMP PMID:21760783
- SAP6 (aspartyl protease SAP6): acts upstream of or within, IGI with CGD:CAL0000200050 PMID:36923588
- PAP1 (polynucleotide adenylyltransferase): acts upstream of or within, IMP PMID:22253594
- SNF5 (Snf5p): acts upstream of or within, IMP PMID:22359502
- WH11 (Wh11p): acts upstream of or within, IMP PMID:23563485
- IFD6 (Ifd6p): acts upstream of or within, IMP PMID:19529758
- SRB9 (Srb9p): acts upstream of or within, IMP PMID:22496666
- HYR1 (Hyr1p): acts upstream of or within, IGI with CGD:CAL0000200050 PMID:36923588
- FGR27 (Fgr27p): acts upstream of or within, IMP PMID:22359502
- ALS2 (Als2p): acts upstream of or within, IMP PMID:15870470 | involved in, IBA
- CSR1 (Csr1p): acts upstream of or within, IMP PMID:19529758; IMP PMID:21890817
- PGA26 (Pga26p): acts upstream of or within, IMP PMID:21439008
- PDX1 (Pdx1p): acts upstream of or within, IMP PMID:19707174
- TRY5 (Try5p): acts upstream of or within, IMP PMID:22359502
- ALS3 (adhesin ALS3): acts upstream of or within, IMP PMID:16849795; IMP PMID:16839200 | involved in, IBA
- MDS3 (Mds3p): acts upstream of or within, IMP PMID:16087754
- CSH1 (Csh1p): acts upstream of or within, IMP PMID:19529758; IMP PMID:19798425
- CPH1 (homeodomain family transcription factor): acts upstream of or within, IGI with CGD:CAL0000906 PMID:15075282
- NOT4 (CCR4-NOT core ubiquitin-protein ligase subunit): acts upstream of or within, IMP PMID:14702416
- CHK1 (Chk1p): acts upstream of or within, IMP PMID:15302838; IMP PMID:23563485
- CSA2 (Csa2p): acts upstream of or within, IMP PMID:23563485
- WOR1 (transcription factor WOR1): acts upstream of or within, IMP PMID:21498642
- PIKA (1-phosphatidylinositol 4-kinase): acts upstream of or within, IMP PMID:22253594
- SUV3 (ATP-dependent RNA helicase): acts upstream of or within, IMP PMID:16087754
- KEM1 (chromatin-binding exonuclease): acts upstream of or within, IMP PMID:16087754
- GCA2 (Gca2p): acts upstream of or within, IMP PMID:19529758
- EAP1 (adhesin EAP1): acts upstream of or within, IMP PMID:17416898; IMP PMID:19798425
- RIX7 (putative AAA family ATPase): acts upstream of or within, IMP PMID:17183478
- PBR1 (Pbr1p): acts upstream of or within, IMP PMID:19798425
- CBK1 (serine/threonine protein kinase): acts upstream of or within, IMP PMID:22589718
- CAALFM_C700490CA (N-terminal protein methyltransferase): acts upstream of or within, IMP PMID:21414038
- PAPALPHA: acts upstream of or within, IMP PMID:22253594
- PMT4 (dolichyl-phosphate-mannose-protein mannosyltransferase): acts upstream of or within, IMP PMID:17005840
- RAS1 (Ras family GTPase): acts upstream of or within, IMP PMID:21829325
- SPF1 (ion-transporting P-type ATPase): acts upstream of or within, IMP PMID:22745267
- EFG1 (KilA-N domain-containing central transcriptional regulator EFG1): acts upstream of or within, IGI with CGD:CAL0001810 PMID:15075282; IMP PMID:18547332; IMP PMID:22265407; IMP PMID:23637598
- BRG1 (GATA-type transcription factor BRG1): acts upstream of or within, IMP PMID:22265407; IMP PMID:22276126
- TPK2 (cAMP-dependent protein kinase catalytic subunit): acts upstream of or within, IMP PMID:21829325
- TRY2 (Try2p): acts upstream of or within, IMP PMID:22359502
- ECE1 (candidalysin): acts upstream of or within, IGI with CGD:CAL0001773 PMID:16839200
- NDT80 (transcription factor): acts upstream of or within, IMP PMID:22265407; IMP PMID:23637598
- TYE7 (regulatory transcription factor TYE7): acts upstream of or within, IMP PMID:21414038
- TRY4 (Try4p): acts upstream of or within, IMP PMID:22359502
- PGA7 (Pga7p): acts upstream of or within, IMP PMID:23563485
- PEP12 (SNAP receptor): acts upstream of or within, IMP PMID:20023068
- ZCF28 (Zcf28p): acts upstream of or within, IMP PMID:22359502
- BCR1 (transcription factor BCR1): acts upstream of or within, IMP PMID:15964282; IMP PMID:16839200; IMP PMID:22265407; IMP PMID:23637598; 1 more
- PHR1 (Phr1p): acts upstream of or within, IMP PMID:22876186
- IPT1 (inositolphosphotransferase): acts upstream of or within, IMP PMID:21903752
- SUC1 (transcription factor): acts upstream of or within, IMP PMID:22359502
- RHR2 (glycerol-1-phosphatase): acts upstream of or within, IMP PMID:23572557
- OBPALPHA: acts upstream of or within, IMP PMID:22253594
- ZFU2 (Zfu2p): acts upstream of or within, IMP PMID:22359502
- MFA1 (Mfa1p): acts upstream of or within, IMP PMID:21498642
- WAR1 (War1p): acts upstream of or within, IMP PMID:22359502
- GCA1 (Gca1p): acts upstream of or within, IMP PMID:19529758
- ROB1 (Zn(II)2Cys6 transcription factor ROB1): acts upstream of or within, IMP PMID:22265407; IMP PMID:23637598
- ALS1 (adhesin factor ALS1): acts upstream of or within, IGI PMID:18635358; IGI PMID:16839200 | involved in, IBA
- ADH1 (Adh1p): acts upstream of or within, IMP PMID:16790752
- OBPA (oxysterol-binding protein related protein): acts upstream of or within, IMP PMID:22253594
- LEU3 (leucine-responsive transcriptional regulator): acts upstream of or within, IMP PMID:22359502
- ZCF8 (Zcf8p): acts upstream of or within, IMP PMID:22359502
- VPS1 (dynamin-like GTPase): acts upstream of or within, IMP PMID:18296085
- HGC1 (cyclin): acts upstream of or within, IMP PMID:23637598
- XOG1 (glucan 1,3-beta-glucosidase): acts upstream of or within, IMP PMID:22876186; IGI with CGD:CAL0000200050 PMID:36923588
- UGA33 (Uga33p): acts upstream of or within, IMP PMID:22359502
- CRZ2 (Crz2p): acts upstream of or within, IMP PMID:22359502
- TEC1 (transcription factor TEC1): acts upstream of or within, IMP PMID:15964282; IMP PMID:16839200; IMP PMID:20454615; IMP PMID:22265407; 1 more
- ECM33 (Ecm33p): acts upstream of or within, IMP PMID:22665950
- NUP85 (Nup85p): acts upstream of or within, IMP PMID:16087754
- CAALFM_C100160CA (uncharacterized protein): acts upstream of or within, IMP PMID:21414038
- PMT1 (dolichyl-phosphate-mannose-protein mannosyltransferase): acts upstream of or within, IMP PMID:17005840
- NDH51 (Ndh51p): acts upstream of or within, IMP PMID:19707174
- RBT5 (Rbt5p): acts upstream of or within, IMP PMID:17042757; IMP PMID:23563485
- HWP2 (Hwp2p): acts upstream of or within, IMP PMID:20869222
- ZNC1 (Znc1p): acts upstream of or within, IMP PMID:22359502
- PIKALPHA: acts upstream of or within, IMP PMID:22253594
- DEF1 (Def1p): acts upstream of or within, IMP PMID:21512583
- ZCF39 (Zcf39p): acts upstream of or within, IMP PMID:22359502
- CAALFM_CR01410CA (uncharacterized protein): acts upstream of or within, IMP PMID:21414038
- HSP104 (chaperone ATPase): acts upstream of or within, IMP PMID:22635920
- SUR7 (Sur7p): acts upstream of or within, IMP PMID:20433738
- NOT3 (CCR4-NOT core subunit): acts upstream of or within, IMP PMID:22359502
- CAT2 (carnitine O-acetyltransferase): acts upstream of or within, IMP PMID:18281597
- AQY1 (Aqy1p): acts upstream of or within, IMP PMID:23563485

Genes annotated directly: involved in, IBA (5):
- ALS6 (Als6p)
- ALS9 (flocculin)
- ALS7 (Als7p)
- ALS5 (Als5p)
- ALS4 (Als4p)
